Organism: Homo sapiens
Source: miEAA, TransmiR Transcription factors precursor

microRNAs (1):
hsa-mir-503

microRNA set: LAMTOR5
